GO term: Prp19 complex
Species: Candida albicans SC5314
Database: Gene Ontology annotations
Description: A protein complex consisting of Prp19 and associated proteins that is involved in the transition from the precatalytic spliceosome to the activated form that catalyzes step 1 of splicing, and which remains associated with the spliceosome through the second catalytic step. It is widely conserved, found in both yeast and mammals, though the exact composition varies. In S. cerevisiae, it contains Prp19p, Ntc20p, Snt309p, Isy1p, Syf2p, Cwc2p, Prp46p, Clf1p, Cef1p, and Syf1p.
Identifier: GO:0000974
Parent terms: is a protein-containing complex
Aspect: cellular component
Evidence codes: IBA biological aspect of ancestor; IEA electronic annotation

Genes annotated directly (3):
- BUD31 (U2 snRNP complex subunit): part of, IEA
- CAALFM_C210810WA (uncharacterized protein): part of, IEA; IBA
- SMD2 (mRNA splicing protein): part of, IEA

Genes annotated directly: part of, IBA (7):
- ISY1 (Isy1p)
- SYF1
- CAALFM_C111280WA (uncharacterized protein)
- CEF1 (Cef1p)
- CAALFM_C303330CA (uncharacterized protein)
- CAALFM_C300500CA (mRNA splicing protein)
- PRP19
